# HP_SUBEPENDYMAL_NODULES

Organism: Homo sapiens
Source: MSigDB 2026.2.Hs, Human Phenotype Ontology

Subependymal nodules. Small nodular masses which originate in the subependymal region of the lateral ventricles and protrude into the ventricular cavity. They may represent subependymal hamartomas of tuberous sclerosis. [https://orcid.org/0000-0002-0736-9199, https://orcid.org/0000-0002-1735-8178]

Members (6):
- GABRA1 (gamma-aminobutyric acid type A receptor subunit alpha1)
- GCDH (glutaryl-CoA dehydrogenase)
- IFNG (interferon gamma)
- NOTCH3 (notch receptor 3)
- TSC1 (TSC complex subunit 1)
- TSC2 (TSC complex subunit 2)

Exact source: HP:0009716
